Organism: Candidozyma auris
Source: Gene Ontology annotations
Aspect: cellular component
Evidence codes: IEA electronic annotation

Genes annotated directly (2):
- B9J08_005391: part of, IEA
- CJI97_005474: part of, IEA

GO term: gamma DNA polymerase complex
A DNA polymerase complex consisting of a large subunit, responsible for the catalytic activities, and a small accessory subunit. Functions in the replication and repair of mitochondrial DNA.
Identifier: GO:0005760
Parent terms: is a DNA polymerase complex; is a mitochondrial protein-containing complex; part of mitochondrial matrix
